Organism: Mus musculus
Source: miEAA, miRWalk Organs mature

microRNAs (3):
- mmu-miR-101a-3p
- mmu-miR-199a-3p
- mmu-miR-21a-5p

microRNA set: Blastocyst
